# platelet activating factor receptor activity

Organism: Gallus gallus
Source: Gene Ontology annotations
Aspect: molecular function
Evidence codes: IEA electronic annotation

Combining with platelet activating factor to initiate a change in cell activity.

Genes annotated directly (1):
- PTAFR (platelet activating factor receptor): enables, IEA

Identifier: GO:0004992
Synonyms: PAF receptor activity
Parent terms: is a G protein-coupled receptor activity
